methyl 2-cyano-3,12-dioxoolean-1,9-dien-28-oate
Homo sapiens, Harmonizome dataset CTD Gene-Chemical Interactions

Link: http://ctdbase.org/detail.go?type=chem&acc=C445068
Set type: chemical
Association: gene-chemical associations by manual literature curation
Measurement: association by literature curation

Genes (8):
- HMOX1 (heme oxygenase 1)
- IFNG (interferon gamma)
- KEAP1 (kelch like ECH associated protein 1)
- NFE2L2 (NFE2 like bZIP transcription factor 2)
- NQO1 (NAD(P)H quinone dehydrogenase 1)
- PARP1 (poly(ADP-ribose) polymerase 1)
- PPARG (peroxisome proliferator activated receptor gamma)
- STAT3 (signal transducer and activator of transcription 3)
